# laminin-121 trimer

Organism: Homo sapiens
Source: Gene Ontology annotations
Aspect: cellular component
Evidence codes: IEA electronic annotation; IPI physical interaction; TAS traceable author statement

A laminin complex composed of alpha1, beta2 and gamma1 polypeptide chains.

Genes annotated directly (3):
- LAMA1 (laminin subunit alpha 1): part of, IPI with LAMB2 PMID:10964500; TAS PMID:21421915
- LAMB2 (laminin subunit beta 2): part of, IPI with LAMA1 PMID:10964500; TAS PMID:21421915; IEA
- LAMC1 (laminin subunit gamma 1): part of, TAS PMID:21421915; IEA

Identifier: GO:0005608
Synonyms: laminin-121 complex; laminin-3 complex
Parent terms: is a laminin trimer
